glucose catabolic process
Escherichia coli K-12, Gene Ontology annotations

The chemical reactions and pathways resulting in the breakdown of glucose, the aldohexose gluco-hexose.

Identifier: GO:0006007
Synonyms: glucose breakdown; glucose catabolism; glucose degradation
Parent terms: is a glucose metabolic process; is a hexose catabolic process
Child terms with annotated genes: non-phosphorylated glucose catabolic process (1); canonical glycolysis (2)
Aspect: biological process
Evidence codes: IDA direct assay; IEA electronic annotation; IMP mutant phenotype; NAS non-traceable author statement

Genes annotated directly (16):
- agp (glucose-1-phosphatase): acts upstream of or within, IMP PMID:1648777; IMP PMID:2542226
- fdhF (formate dehydrogenase H): involved in, NAS PMID:22771922; IDA PMID:25157147
- gpmM (2,3-bisphosphoglycerate-independent phosphoglycerate mutase): involved in, IEA
- hycB (hydrogenase 3): involved in, IDA PMID:25157147
- hycC (hydrogenase 3 membrane subunit HycC): involved in, IDA PMID:25157147
- hycD (hydrogenase 3 membrane subunit HycD): involved in, IDA PMID:25157147
- hycE (hydrogenase 3 large subunit): involved in, IDA PMID:25157147
- hycF (hydrogenase 3): involved in, IDA PMID:25157147
- hycG (hydrogenase 3): involved in, IDA PMID:25157147
- hyfB (hydrogenase 4 component B): involved in, NAS PMID:22771922
- hyfC (hydrogenase 4 component C): involved in, NAS PMID:22771922
- hyfD (hydrogenase 4 component D): involved in, NAS PMID:22771922
- hyfE (hydrogenase 4 component E): involved in, NAS PMID:22771922
- hyfF (hydrogenase 4 component F): involved in, NAS PMID:22771922
- hyfG (hydrogenase 4 catalytic subunit HyfG): involved in, NAS PMID:22771922
- pfkA (6-phosphofructokinase 1): acts upstream of or within, IMP PMID:4299078

Complexes and other annotated entities (2):
- Formate hydrogenlyase-H/Hydrogenase-3 complex: involved in, IDA PMID:25157147
- Formate hydrogenlyase-H/Hydrogenase-4 complex: involved in, NAS PMID:22771922

Further genes annotated to more specific terms (2):
- gcd (quinoprotein glucose dehydrogenase)
- gpmA (2,3-bisphosphoglycerate-dependent phosphoglycerate mutase)
